Relations of Saccharomyces cerevisiae AGC1 in curated interaction databases, through Pathway Commons

AGC1 interacts with CCR4 (BioGRID) [PMID 29158339]; NAB2 (BioGRID) [PMID 19840948]; NDC1 (BioGRID) [PMID 16093310].